Organism: Mus musculus
Source: Gene Ontology annotations
Aspect: biological process
Evidence codes: IEA electronic annotation; IMP mutant phenotype; ISO sequence orthology

Genes annotated directly (11):
- Acvr1 (activin A receptor, type 1): involved in, IEA; ISO
- Sox4 (SRY (sex determining region Y)-box 4): involved in, IMP PMID:16109771
- Bmpr2 (bone morphogenetic protein receptor type 2): involved in, IMP PMID:19409885
- Bmpr1a (bone morphogenetic protein receptor, type 1A): involved in, IMP PMID:16037571
- Adamts19 (ADAM metallopeptidase with thrombospondin type 1 motif 19): involved in, IEA; ISO
- Naglu (alpha-N-acetylglucosaminidase (Sanfilippo disease IIIB)): acts upstream of or within, IMP PMID:26147524
- Efna1 (ephrin A1): involved in, IMP PMID:20960543
- Twist1 (twist basic helix-loop-helix transcription factor 1): involved in, IMP PMID:20804746
- Smad6 (SMAD family member 6): involved in, IMP PMID:10655064
- Dchs1 (dachsous cadherin related 1): acts upstream of or within, IMP PMID:26258302 | involved in, IMP PMID:26258302; IEA
- Axin2 (axin 2): involved in, IMP PMID:28069701

Further genes annotated to more specific terms (4):
Gata4, Notch1, Zfpm1, Zfpm2

GO term: mitral valve morphogenesis
The process in which the structure of the mitral valve is generated and organized.
Identifier: GO:0003183
Parent terms: is a atrioventricular valve morphogenesis; part of mitral valve development
Child terms with annotated genes: mitral valve formation (5)
